# lateral root primordium, root

Organism: Oryza sativa
Source: Plant Cell Marker DataBase
Tissue: root

Markers, experimental evidence (1):
- LOC_Os05g24550: PMID 15051048

Plant Ontology: PO:0000016
